PMC2954851__F2
Homo sapiens, Harmonizome dataset PFOCR Pathway Figure Associations 2023

Protein serine/threonine phosphatases in the DNA damage response pathway (Pathway Figure Optical Character Recognition, )

Study: PMC2954851
Link: https://pfocr.wikipathways.org/figures/PMC2954851__F2.html
Set type: pathway

Genes (8):
- RAD50 (RAD50 double strand break repair protein)
- ATM (ATM serine/threonine kinase)
- ATRIP (ATR interacting protein)
- MRE11 (MRE11 double strand break repair nuclease)
- RAD1 (RAD1 checkpoint DNA exonuclease)
- MDM2 (MDM2 proto-oncogene)
- ATR (ATR checkpoint kinase)
- BRCA1 (BRCA1 DNA repair associated)
